Set: MP_DECREASED_CIRCULATING_INSULIN_LIKE_GROWTH_FACTOR_I_LEVEL
Species: Mus musculus
Database: MSigDB 2026.2.Mm, Mammalian Phenotype Ontology
Description: reduced blood concentration of this polypeptide hormone with growth-regulating, insulin-like, and mitogenic activities
Exact source: MP:0004701

Members (59):
Galc Col6a1 Sirt6 Tut4 Ghsr Tph2 Cdo1 Pou1f1 Foxl2 Drd2 Mex3c Duox2 Igf1 Ghrhr Phf6 Slc13a1 Kdm3b Fto Arid1b Sgta Htr2c Thrb Suco Mbd5 Safb
Ghr Pdyn Socs2 Tmem263 Pnpla7 Lcorl Ggt1 Thra Rasgrf1 Spr Stat5b Ghrh Smpd3 Gulo Pmm2 Zmpste24 Itprid2 Lhx3 Slc39a14 Mark2 Pdia6 Rims2 Agpat1 Ncoa3 Opa3
Ptprs Mtor Fgf21 Ercc1 Trp53 Npy6r Hnf1a Gper1 Esr1
